CCR7+ dendritic cell, Undefined
Homo sapiens, CellMarker 2.0

Papers: Decoding the Heterogeneity of Human Dendritic Cell Subsets. Trends in immunology 2020 (PMID 33250080)
Tissue: Undefined
Condition: normal

Marker genes (7):
- FSCN1 (fascin actin-bundling protein 1): review (PMID 33250080)
- CCR7 (C-C motif chemokine receptor 7): review (PMID 33250080)
- IDO1 (indoleamine 2,3-dioxygenase 1): review (PMID 33250080)
- BIRC3 (baculoviral IAP repeat containing 3): review (PMID 33250080)
- LAMP3 (lysosome associated membrane protein 3): review (PMID 33250080)
- CD83 (CD83 molecule): review (PMID 33250080)
- CCL22 (C-C motif chemokine ligand 22): review (PMID 33250080)
